GO term: threonine-tRNA ligase activity
Species: Candidozyma auris
Database: Gene Ontology annotations
Description: Catalysis of the reaction: ATP + L-threonine + tRNA(Thr) = AMP + diphosphate + L-threonyl-tRNA(Thr).
Identifier: GO:0004829
Synonyms: threonyl-tRNA synthetase activity
Parent terms: is a aminoacyl-tRNA ligase activity
Aspect: molecular function
Evidence codes: IEA electronic annotation

Genes annotated directly (2):
- CJI97_002833: enables, IEA
- CJI97_003331: enables, IEA
